# lens fiber cell morphogenesis

Organism: Xenopus laevis
Source: Gene Ontology annotations
Aspect: biological process
Evidence codes: IEA electronic annotation

The process in which the structures of a lens fiber cell are generated and organized. This process occurs while the initially relatively unspecialized cell is acquiring the specialized features of a lens fiber cell. A lens fiber cell is any of the elongated, tightly packed cells that make up the bulk of the mature lens in a camera-type eye.

Genes annotated directly (1):
- prox1.L (prospero homeobox 1 L homeolog): acts upstream of or within, IEA

Identifier: GO:0070309
Synonyms: lens fiber cell morphogenesis during differentiation; lens fibre cell morphogenesis
Parent terms: is a cell morphogenesis; part of lens morphogenesis in camera-type eye; part of lens fiber cell development
